CTD Gene-Chemical Interactions
Organism: Homo sapiens
Source: Harmonizome
Chemical-gene interactions curated from literature

## phytofluene
An acyclic carotene that has formula C40H62. (Chemical Entities of Biological Interest Ontology, CHEBI_26120)
Genes: ESR1, ESR2

## neurotensin 69L
Genes: NTSR1, NTSR2

## bropirimine
A pyrimidine that has formula C10H8BrN3O. (Chemical Entities of Biological Interest Ontology, CHEBI_31307)
Genes: UGT1A1, UGT1A3, UGT1A9

## 1,5-dihydroxyisoquinoline
Genes: BCL2, EDN1, PARP1

## alanylproline-4-nitroanilide
Genes: DPP4, DPP7, DPP8, DPP9

## Hydrocarbons, Brominated
Genes: AR

## CRA1000
Genes: CRHR1

## Zineb
A polymeric complex of zinc with the ethylene bis(dithiocarbamate) anionic ligand. Formerly used as an agricultural fungicide for the control of downy mildews and rusts, its use is no longer permitted in the US or the EU. (Chemical Entities of Biological Interest Ontology, CHEBI_52498)
Genes: ACHE, CASP3, HSD11B2, NFKB1, TNF, TPO

## vindeburnol
Genes: TH

## Ferrichrome
A member of the class of ferrichromes that is an iron(III) chelate of a homodetic cyclic peptide made up of a tripeptide of glycine and a tripeptide of N(4)-acetyl-N(4)-hydroxy-L-ornithine. (Chemical Entities of Biological Interest Ontology, CHEBI_5019)
Genes: MMP2

## triethyllead
Genes: GSTA3, NQO1

## bromotetrandrine
Genes: ABCB1, BAX, BCL2, BIRC5, CASP3

## Aminoglycosides
Genes: ANPEP, B2M, NR4A2

## peroben
Genes: C1QA, C1QB, C1QC, C3

## norathyriol
A member of the class of xanthones that is 9H-xanthen-9-one substituted by hydroxy groups at positions 1, 3, 6 and 7. Isolated from Garcinia mangostana and Maclura pomifera, it exhibits inhibitory activity against protein kinase C. (Chemical Entities of Biological Interest Ontology, CHEBI_7622)
Genes: ABCB1, MAPK1, MAPK3, PPARA, PPARD, PPARG

## Firemaster 550
Genes: PPARG

## 2-chlorobiphenyl
A monochlorobiphenyl carrying a single chloro substituent at position 2. (Chemical Entities of Biological Interest Ontology, CHEBI_34269)
Genes: AR, CYP1A2

## YSNSG cyclopeptide
Genes: ITGB1, MMP14, PTK2

## benzoylhypaconine
Genes: ABCB1, ABCC2, ABCG2

## afromosin
Genes: ABCC1

## FPL 55712
Genes: ALOX5

## tolyfluanid
Genes: NR1I2, NR3C1

## voglibose
Genes: ALPI, DPP4, GCG, SI, TREH

## thymidine glycol
Genes: OGG1

## 2,4'-dichlorobiphenyl
A dichlorobiphenyl that is chlorobenzene in which the hydrogen at position 2 has been replaced by a 4-chlorophenyl group. (Chemical Entities of Biological Interest Ontology, CHEBI_34232)
Genes: AR, SULT2A1

## phantolid
Genes: AR, ESR1, ESR2, PGR

## HLo 7
An organic molecular entity that has formula C15H17N5O4.2I. (Chemical Entities of Biological Interest Ontology, CHEBI_5592)
Genes: ACHE

## Arbutin
Genes: TYR

## 4-mercuribenzoate
Genes: PFKFB1

## LM11A-31
Genes: PTPN11, RHOA

